Organism: Xenopus tropicalis
Source: Alliance of Genome Resources disease annotations
Evidence codes: IEA electronic annotation

Associated genes (1):
- edn1 (endothelin 1): marker via orthology, IEA based on EDN1 (Hsa)

Disease: chronic rhinitis
A rhinitis which is persistent and long-lasting. It may occur with diseases such as syphilis, tuberculosis, rhinoscleroma, rhinosporidiosis, leishmaniasis, blastomycosis, histoplasmosis, and leprosy, all of which are characterized by the formation of inflamed lesions (granulomas) and the destruction of soft tissue, cartilage, and bone. Chronic rhinitis causes nasal obstruction, pus-filled discharge from the nose, and frequent bleeding.
Identifier: DOID:8252
Parent terms: is a rhinitis
